Organism: Homo sapiens
Source: Harmonizome dataset HMDB Metabolites of Enzymes
Set type: metabolite
Association: protein-metabolite associations by manual literature curation
Measurement: association by literature curation

Genes (8):
- ENPP6 (ectonucleotide pyrophosphatase/phosphodiesterase 6)
- AGK (acylglycerol kinase)
- MOGAT3 (monoacylglycerol O-acyltransferase 3)
- MOGAT2 (monoacylglycerol O-acyltransferase 2)
- MGLL (monoglyceride lipase)
- MOGAT1 (monoacylglycerol O-acyltransferase 1)
- ACP6 (acid phosphatase 6, lysophosphatidic)
- LIPE (lipase E, hormone sensitive type)

Gene list: MG(20:1(11Z)/0:0/0:0)
Link: http://www.hmdb.ca/metabolites/HMDB11573
